# exit from mitosis

Organism: Saccharomyces cerevisiae S288C
Source: Gene Ontology annotations
Aspect: biological process
Evidence codes: IGI genetic interaction; IMP mutant phenotype; NAS non-traceable author statement

The cell cycle transition where a cell leaves M phase and enters a new G1 phase. M phase is the part of the mitotic cell cycle during which mitosis and cytokinesis take place.

Genes annotated directly (11):
- APC1 (anaphase promoting complex subunit 1): involved in, IMP PMID:8895471
- APC2 (anaphase promoting complex subunit 2): involved in, IGI with PDS1 PMID:9430641
- CDC10 (septin CDC10): involved in, IMP PMID:12699621
- CDC5 (polo kinase CDC5): involved in, IGI with TEM1 PMID:21937712
- DBF2 (serine/threonine-protein kinase DBF2): involved in, NAS PMID:9528782
- DBF20 (serine/threonine-protein kinase DBF20): involved in, IGI with DBF2 PMID:1916278; NAS PMID:9528782
- KAP104 (Kap104p): involved in, IMP PMID:12524331
- MOB1 (Mob1p): involved in, NAS PMID:9528782
- SHS1 (septin SHS1): involved in, IMP PMID:12699621
- SKP1 (SCF ubiquitin ligase subunit SKP1): involved in, IMP PMID:17205042
- SWI5 (DNA-binding transcription factor SWI5): involved in, IMP PMID:9017392; IMP PMID:9529390

Complexes and other annotated entities (2):
- DBF2-MOB1 protein kinase complex: involved in, NAS PMID:9528782
- DBF20-MOB1 kinase complex: involved in, NAS PMID:9528782

Identifier: GO:0010458
Synonyms: exit from mitotic division; mitotic exit
Parent terms: is a mitotic cell cycle phase transition; part of mitotic nuclear division
